Organism: Mus musculus
Source: ChIP-Atlas target genes
Method: ChIP-seq peaks within 1 kb of the transcription start site, averaged over public experiments; at most 1,000 genes are listed

Genes ranked by mean peak score (1000):
H3f3b, Tob1, Nherf1, Polr2a, Sfi1, Arid5a, Ubb, Srsf7, Tex19.1, Ddx5, Cep95, Calm1, Pdlim7, Errfi1, Taf13, Ing1, Dynll2, Rpl3, Dynll1, Gxylt1, Tcte3, Dynlt2a2, Dynlt2a3, Hsp90aa1, Csrnp2,
Zbtb37, H2ax, Fus, Cbx4, Ermardl1, Nabp1, Calm2, Actb, Eef1akmt1, Sub1, Ints6, Srsf2, Mfsd11, Ctnnb1, Arih1, Slbp, Oaz1, Btg2, Rsrp1, Eif4a1, Plk2, Carhsp1, P4hb, Tra2b, Psmd3,
Tsc22d1, Cpeb2, Tnrc6c, Ftl1, Raly, Sqstm1, Srsf5, Styxl1, Mdh2, Ermard, Acad12, Trp53inp1, Ermardl2, Ccdc107, Znfx1, Gapdh, H4f16, Dtd2, Amd2, Amd1, Rbm14, Gm21992, Sgf29, Gadd45b, Vmp1,
Ptrh2, Actg1, Rpl19, Stmn1, Hspa5, Dynlt1b, Tor1b, Zfand5, Vegfa, Dmxl1, Cdc42, Eef2, Calr, Hexim1, Wdr45b, Rplp0, Gpam, Luzp1, Grb2, Hspa8, Srsf6, Rnft1, Sbf1, Psme3, Ppm1g,
Cirbp, Taf1d, Bkgd, Rps8, Coq9, Ciapin1, Kctd20, Eif1, Ube2f, Eno1, Rpl36al, Mgat2, Klf10, Eif4g2, Slc16a1, Snrpd3, Haus1, Gucd1, Atp5f1a, Tubb6, Sptan1, Sfpq, Pofut2, Fam53c, Rfk,
Mapk1, Ankfy1, Vcl, Traf4, Laptm4a, BC005537, Mtf2, Gtf2h3, Eif2b1, B2m, Kpna2, Psmd5, Ier2, Rab3gap1, Klf6, Diablo, Rbbp8nl, Ifrd1, Llgl2, Mknk2, Slc9a1, Nop10, Vma12, Poldip2, Jak1,
Vps52, Rps18, Srp9, Appl1, Dhx9, Zfp598, Ddi2, Pmpca, Pik3c2a, Mrpl28, Entr1, Clic4, Washc4, Nop58, Hnrnpab, Hnrnpa2b1, Cbx3, Slc5a3, Mrps6, H3f3a, Cpsf6, Nufip2, Ezr, Cd63, Skp1,
Rpl7a, Med22, Hapstr1, Rbm12, Ptcd3, Polr1a, Cpne1, Atp1a1, Jpt1, Appbp2, Slc25a3, Pabpc1, Nsf, Atf4, Denr, Iqcc, Rbm8a, Cdk10, Tsg101, Kdelr2, Akap1, Ppia, Pcyox1, Mphosph9, Fubp1,
Dnajb4, Cdkn1a, Mtrfr, Rps2, Zfp996, Rps12, Cwc25, 1700066M21Rik, Slc25a15, Rpl7l1, Slc2a1, Tmco1, Kpna1, Map2k1, Jup, Supt5, Nup153, Cfl1, Abraxas1, Nucleolin, Zfp11, Paf1, Med29, Marcksl1, Ormdl3,
Tex14, Rad51c, Slc66a1, Akr7a5, Paip2, L2hgdh, Gtf2b, Dmac2l, Ddit4, Rfesd, Pelp1, Map3k3, Txnip, Hnrnpc, Mpzl1, Mrpl4, Ifi30, Mecr, B230219D22Rik, Abhd17a, Raph1, Dbr1, Tgoln2, Tgoln1, Mysm1,
Tor1aip2, Rnf216, Mrps17, Zfp36, Sipa1l2, Manf, Man1a2, Ctsl, Sesn2, Arl6ip1, Rpl14, Srsf3, Nploc4, Mapk8, Smurf1, Gga2, Tmsb10, Rbm38, Ncoa3, Selenof, Pdia6, Hs2st1, Ap2a2, Fam177a2, Fam177a,
Mapk14, Klf7, Btaf1, Ppp1r15a, Plekha4, Rpl23, Cfap97, Pcna, Tubd1, Rps6kb1, Mrpl49, Fau, Dync1h1, Cyc1, Mat2a, Fkbp4, Camsap2, Rps15, Hsp90ab1, Hmga1b, Hmga1, Rab35, Tubg1, Sec63, Rps26,
Retreg3, Psmg1, Galnt10, Tmem120b, Lsm12, Zdhhc3, Exosc7, Ercc3, Ier5, Gpat4, Zfp568, Tmf1, Glce, Fbxo31, Cct8, Ttpal, Zfp770, Rps20, Ppp1r10, Mrps18b, Zfp36l1, Usp8, Smurf2, Ctr9, Cab39,
Rab4a, Wdr75, Vps37b, Usp36, Tmx1, Psmb4, Cep85, Paxip1, Ndel1, Sh3bgrl2, Rpl41, Ppil4, H4c18, Snip1, Kat2a, Esyt2, Dnali1, Atxn10, Alg10, Aasdh, Slc18a1, Atp6v1b2, Pprc1, Odc1, Wdr27,
1600012H06Rik, Slc35b2, Rtf1, Kansl3, Taf5, Sin3b, Ppp2r5d, Myo1d, Brd3, Zfp963, Brap, Acad10, Tmem183a, Ints11, Cptp, Gfpt1, Klhl22, Paip2b, Mrps26, Ier3ip1, Btg1, Acly, Pole4, Sf3b1, Prpf39,
Polr2k, Lrch3, Fancd2, Emc3, Dars1, Phaf1, Tfrc, Tbc1d10a, Rpl8, Man1b1, Midn, H1f2, Pithd1, Edrf1, Rapgef6, Lsm14a, Ddx3x, Zfp655, S100a11, Hif1a, Hif1an, Psap, Hibadh, Zfyve16, Twsg1,
Strap, Depdc5, Pou3f1, Ints2, Fth1, Ankrd10, Acer3, Zswim3, Nol10, Mgrn1, Acot8, Sertad1, Azin1, Fdxr, Otud3, Eif2b3, Cdk12, Serinc3, Arrdc1, Prpsap1, Myl12a, Stard7, Rpl22l1, Dnajc25, Tubb4b,
G3bp1, Cdr2l, Basp1, Baiap2, Sephs2, Calu, Ulk1, Ldha, Sac3d1, Golph3, Clcn4, Tuft1, Tpcn1, Drc10, Drg1, Srrd, Pfn1, Hps4, Glul, Zscan29, Gm27021, Emc8, Cox4i1, Rhbdf2, Cdc42ep4,
Cacybp, Ube2z, Tada2a, Sec23ip, Mtrr, Fastkd3, Ostc, Fos, Tex261, Relch, Pisd, Pign, Cant1, Mrps33, Gtf2a1, Axin1, Flnb, Fgfr1, Dus4l, Cog5, Prdx1, Pom121, Sack1g, Efhd2, Zswim7,
Ttc19, Taf11, Ssbp1, Rps27rt, Rab13, Prim2, Socs7, Nfat5, Eef1a1, Ube2a, Fam53a, Cwc22, Caap1, Zscan25, Pawr, Snrnp70, Rnf32, Med25, Polr2d, Plpp1, Hacd2, Ccdc62, Ttc41, Tpr, Rnf166,
Pafah1b1, Odr4, Kpna4, Hsp90b1, Ctu2, Ywhag, Rpsa, Rps28, Pkm, Ndufa7, Kctd2, Atp5pd, Cdc34, Ankrd11, Tra2a, Rpl9, Nup133, Lias, Kank2, Becn1, Atp5f1b, 2510002D24Rik, Fam222b, Usp33, Txnl4a,
Tdp2, Naa12, Acot13, 4921524J17Rik, Ubxn7, Tbl3, Rce1, Gata2, Ubr3, Ska3, Mrpl57, Skic8, Tpmt, Rab5if, Kdm1b, Utp14b, Ier5l, Acsl3, Plec, Tubgcp6, Hgs, Coro1b, Arl16, Dus1l, Crlf3,
Atp2c1, Phf7, Meaf6, Bap1, Krt18, Cotl1, Cnih4, Ttc27, Prkca, H4c4, Ube2s, Srpk1, Litaf, Insig1, Rpl21, Nup93, Gls, Farsa, Cadm1, Hnrnph1, Cdadc1, Alad, Psmb6, Mrpl2, Klc4,
Kctd13, Whr1, Eif4a3, Dxo, Tomm5, Tob2, Susd6, Selenoo, Ipp, H3c6, Edc4, Impdh2, Eif4ebp2, Birc5, Bcas3, Anks1, Usp53, Prmt7, Alg1, Nipa2, Med4, Diaph1, Zc3h13, Ubc, Pitpnb,
H2ac19, H2ac18, Cyb5r4, Stx12, Rpusd4, Pxn, Pkd1, Slc61a1, Sir2l1, AI661453, Cimip3, Tuba4a, Ralgds, Pdia3, Mad2l1bp, Catsper2, Ttc7, Smn1, Ctnnbip1, Dpy19l4, Csgalnact2, Syncrip, Pip5k1c, Tbc1d20, Cdc5l,
Epcam, Txlna, Trim37, Rpl12, Rbm28, Lrsam1, Kmt2b, Zfp346, Tuba1c, Tbcc, Rps3, Junb, Mfap3, Fam114a2, Dag1, Bzw1, Rsrc2, Kntc1, Clcn3, Ccnt1, Ulk2, Tatdn2, Sbk1, Polr2f, Polg2,
1700088E04Rik, Slc25a4, Pcf11, Septin11, Serac1, Selenow, Sec31a, Luc7l, Gtf2h5, Heatr5b, Gpatch11, Atad1, Zbtb49, Snapin, Lyar, Oxr1, Gm45927, Clk2, Bdp1, Actn4, Pygb, Efr3a, Rab6a, Pi4k2b, Ptgr2,
Mia3, Lonp1, Catsperd, Canx, Sfn, Rnf10, Yipf3, Polr1c, Bsg, Adpgk, Rbbp6, Hmox1, Ube2h, Rab11fip1, Nckipsd, Ctsb, Atp5mc1, Zdhhc13, Timm50, Sphk2, Rpl18, Rhbdd2, Pcgf3, Npm1, Me2,
Cop1, Map2k4, Ccng2, Rpl6, Psip1, Opn3, Nxf1, Fbxo30, Agpat5, Zfp248, Gnl2, Brd1, Atg101, Wsb1, Tatdn1, Rnf34, Ndufb9, Kdm3a, Degs1, Eftud2, Chmp5, Cdan1, Dnaaf19, Bag1, Thumpd3,
Rpl32, Orc5, Nfrkb, Mycbp2, Mocs3, Dpm1, Slc35e1, Znrf1, Tex30, Stk36, Srsf10, Rnf25, Ccdc186, Zbtb9, Psmc5, Psmb2, Podxl, Ftsj3, Acaa2, Tsc2, Tomm20, Nthl1, Noc4l, Ddx51, Ano6,
Hs6st1, Nt5c3b, Klhl10, Crkl, Cdc42se2, A4galt, Traf7, Terf2ip, Rps14, Preb, Pomgnt1, Nsun3, Kars1, Eif2s2, Rpl27, Khdrbs1, Gpx4, Zcwpw2, Supt6, Sdf2, Por, Eif2d, Azi2, Pnrc1, Dr1,
Dock6, Zfp959, Taf15, Strada, Sar1a, Nprl3, Ndfip1, Herpud1, Dnajb1, Camk2d, Aff4, Xylt2, Mrps23, Mphosph10, Mcee, Ero1a, Pcid2, Hnrnpm, Dynlt1f, Dynlt1c, Cul4a, Uros, Tgfbrap1, Selenot, Bccip,
Ap4e1, AI597479, Cep83, Atad2, Tmem87b, Smu1, Slc38a2, Rnps1, Psmd8, Mob1a, Ext1, Eif3b, Atp6v0c, Ykt6, LOC114841036, Fkbp2, Cops8, Mast4, Magoh, Klhl21, Uqcrfs1, Ric1, Peli1, Noc2l, Ier3,
Tubb5, Trpc4ap, Serf2, Rnf19b, Crtc1, Mrfap1, Marchf7, Klhl12, Rab3ip, Naxe, Atp7a, Tsc22d2, Ptma, Mlxip, Efnb2, Cltc, Son, Pdlim5, Gart, Zfp688, Tax1bp3, Josd1, Hic2, Emc6, Zfp36l2,
Zfand3, Rpl10a, Gipc1, Map2k2, Ginm1, Mrpl12, Aplp2, Wdr76, Tmem165, Spindoc, Rbm18, Ppm1d, Mrrf, Mfap1a, Bcl2l2, Usp46, Rps10, Rnf141, Pbld2, Hnrnph3, H4c1, Ccdc43, Tuba1b, Tmed2, Snrpb,
Rnf115, Polr3c, Ndufa8, Morn5, Casc3, Zmat5, Usp21, Uqcr10, Taf4, Smg1, Vps35, Trpm7, Rrp1, Rpl31, Phb1, Oxsm, Orc6, Ngly1, Eloc, Atp6v0a1, Alas1, Zfp119a, Tomm34, Rc3h1, Nck1,
Mafk, Uqcrb, Phf12, Hlcs, Ramacl, Atp1b3, Sap30bp, Rrm1, Recql5, Psmd12, Ndufb6, Mark4, Guk1, Fnbp1, Med26, Ints12, Gstcd, Chka, Unc5b, Stk40, Rint1, Nfu1, Purb, Polr2c, Pkp2,
Naa30, F11r, Akirin1, Tcp1, Rrbp1, Rpap1, Optn, Mrpl18, Kat7, Cdc37l1, Atp5mc3, Tmed9, Rap1b, Mmaa, Kat6a, Dgat1, Chchd2, Zfp830, Tpm4, Rpl7, Cct6b, Wdr77, Rgl1, Rere, Ppp6c,
Mis18a, Ddx42, Ccdc47, Brip1, Atp5pb, Arpc5, Arl4d, Zc3h14, Sprtn, Slc15a4, Sh2b1, Ppp2r2a, Exoc8, Uso1, Tnpo3, Peds1, Saraf, Samd8, Rps9, Rpl37a, Pdlim1, Med1, G3bp2, Vamp3, Srrm2,
Sppl2b, Pttg1ip, Lsm7, H2az1, Zyg11b, Rps19, Rasa2, Nasp, Abcf2, Pikfyve, Myh9, Lrch4, Idua, Idh1, Dgkq, Cgn, Uhmk1, Trmt10c, Rpp25l, Gadd45g, Capn7, Usp22, Usp2, Tmem184a, Papss1

Factor: Hopx (HOP homeobox)
